Organism: Homo sapiens
Source: ChEA3 tissue library, other lower GI
Content: genes co-expressed with the factor in samples of this tissue

Co-expressed genes (300):
TMEM192, C15orf40, SDCCAG8, ZBTB8B, NUBPL, ZMYND8, LARP1B, CFAP251, SLC35E3, GIGYF2, PTGES3L, TSLIG3C, CTRC, PHACTR4, LRTOMT, DYNC2I1, HINFP, CACNA1A, MPHOSPH8, WDR31, PPP5D1P, ZBTB8A, P2RX5-TAX1BP3, UPF2, RASEF,
DNAAF1, ZNF7, GDPGP1, KIF6, POLR2J3, C5AR2, NRDE2, CICP27, AHI1, TRIM72, CWF19L2, CA5A, GFOD2, MAGI1, METTL21A, CNR2, PRRG3, RASGRP3, DNAJC7, ZNF665, SPRYD4, MCF2L2, TRAPPC2, ZNF554, IFT54,
ZRSR2, RPL32P3, CCDC24, KCNJ5, STAG3L2, TMEM161B, ANKS3, ZNF8, HMGB1P5, ARHGAP8, SCAND2P, SYAP1, DLEC1, SNX22, GOSR1, VPS53, YIPF4, ZDHHC24, SMARCA4, SLC35E1, WDR70, DNMT1, FAM133B, TPPP3, PGBD4,
KNOP1, NANOG, CFAP276, IHO1, RP11-124D2.7, CAPS, NSRP1, EIF5B, MTDH, TMEM105, NUGGC, CDHR4, CMB9-22P13.1, ZNF556, NARF, FEM1A, HNRNPM, RSRC2, ORC6, HYDIN, CHST12, ZC3H13, STPG1, PNPT1, RFC1,
NPIPB3, MAPK9, SRGAP1, DDX46, ZNF26, RP11-331G2.6, HOATZ, DYNC1I2, CFAP157, METTL2B, RNFT2, CEP104, GARRE1, LRRC74B, ZNF713, MTO1, PAAF1, CABYR, PCDHB1, ZNF396, SLC27A5, ANKRD11, CWC25, NEK5, ORAI2,
SFSWAP, CD200, CCL16, YTHDC1, EMX2, CRX, FHAD1, ZNF791, WDR38, DMKN, NUDT17, DENND6B, C2CD3, SRRM1, SH2D3A, NHERF2, RAD9A, RNPC3, CDK11A, LRRC57, AP006285.1, AP006285.2, CFAP221, ANAPC16, C12orf43,
CMTM7, NMT2, XPNPEP3, MSH5, FTLP6, SYTL1, GEMIN6, ZNF844, GPAA1P2, NBPF9, PCBD2, MMACHC, MORN3, PIDD1, LIN52, MRNIP, XRRA1, AP4S1, RBM22P2, SPOUT1, CETN2, RAD51D, SLC36A2, ATXN2, RP11-566K19.12,
TRIM73, RAD51C, IZUMO2, RSPH3, RHEX, SAG, ANKLE2, MTRNR2L4, CFAP53, GATD1, H2BC26, CUEDC1, ZNF321P, CHAF1B, SLC25A35, SYF2, HMGB1P39, MRI1, MSX1, HCAR1, KIR3DX1, NMT1, FRMPD1, ZNF382, IAPP,
CHD6, RSBN1L, SAXO4, GBP1P1, HRK, EPS8L1, SPINK9, MYCBPAP, ATP1A4, SMARCC2, WDR93, PRP4K, BRD7, CCDC174, KRT8P28, SLTM, LTBR, ZNF793, RIPPLY3, GADD45GIP1, DRC7, PTMA, BBOF1, OPA3, ERICH1,
TAF1D, SPATA33, CCDC34, SKA1, DRC3, DNAAF4, RPL7L1, TRAPPC5, PROSER3, TMEM145, TMEM190, STMND1, FCRL2, ECI1, DDX27, BORCS8, PIERCE1, RP11-449H3.3, AC073065.3, DNALI1, CFAP107, HOXB7, HEMK1, DOCK8-AS1, ELMOD3,
SPATS2, CFAP100, CYP4F8, ARL17B, NEK8, CLBA1, SGO2, ZNF835, TCF7, RGS12, DFFA, LRRC69, TIPE1, NPFFR1, RP11-229P13.2, H4C3, SOX4, CFAP97D1, TTC16, CERS5, ID1, MT-ND3, PCNX2, USP8, CIMIP5,
CIMIP2A, MNS1, DNAJB13, AC110926.4, NEIL1, ZNF101, ANKRD36B, FBXL18, AC009967.3, CYP1A2, VASH2, MGC2752, TMEM134, PI4KB, THOC5, HEBP2, AC069542.1, MTFMT, RP5-1187M17.10, CCDC78, BRD3, ATP5ME, C1orf35, DUSP28, VWA3A

Transcription factor: GTF2IRD2 (GTF2I repeat domain containing 2)
